Set: Fallot tetralogy
Species: Homo sapiens
Database: Enrichr library Rare Diseases AutoRIF ARCHS4 Predictions
Set type: genes associated with a disease
Resource: https://amp.pharm.mssm.edu/geneshot/

Genes (200):
TSPAN9, AGT, SERPINC1, MOGS, UPF1, ANGPTL3, SEC16B, MTARC2, RPTOR, ACOX2, ILRUN, AP3D1, ABCG8, TPCN1, PCYT2, DVL1, H6PD, SLC4A2, ACO2, TDO2, HPD, SLC25A47, ACADVL, C6, MMP15,
C3, DOT1L, PAH, CD81, UGT2B4, SLC38A3, C8A, ZDHHC5, NECTIN2, ORM2, SLC22A1, INPPL1, AOX1, SLC39A14, FGB, PC, PHRF1, UGT2B10, PDE4DIP, PACSIN3, ARG1, SPSB1, C3P1, SLC12A4, ATRN,
CFHR2, INHBC, ARHGEF10L, C4B, GJB1, TJP2, SCAF1, ANKRD52, ITIH3, APOC4-APOC2, SUPT6H, CARM1, SMG5, MYO18A, CYP2C8, CFHR3, AGXT, APOH, EIF4G1, GCN1, SLCO1B1, FURIN, SERPINF2, PRRC2A, SLC41A1,
C9, SDF4, SLC22A7, PROC, CYP2C9, UGT1A4, NOMO1, ADH6, RRBP1, LRP5, SMYD1, CDC42BPB, UBR4, SAA4, MTND4P20, CLUH, KIF1C, PRODH2, FGL1, EPHX1, MBL2, PLEKHM2, HSD17B6, ERF, RP4-608O15.3,
F7, CFB, LAMB2, UGT2B7, APOA5, HAO1, C4A, ADH1A, F2, NOP9, PLG, MST1, UROC1, MFN2, CYP2D6, NPLOC4, SLC39A7, HP, ALB, POR, KHSRP, TMPRSS6, PRKACA, LDB3, GYS2,
OGDH, ESRRA, HPN, LDHD, F13B, HDLBP, AMBP, RP5-966M1.6, HGFAC, F11, VTN, MAP4, HPR, MGAT4B, SNTA1, LAMP1, ASGR2, KIF13A, DAG1, GAA, ALDH4A1, NCOR2, NUCB1, HSPB7, CERS2,
MAOB, F9, AKT1S1, ZC3H7B, FTCD, MAPKAPK2, SERPINA4, ACSM5, BAG6, CDC42EP1, CLPTM1, SLC2A2, TRIP10, CYP2E1, ABL1, CPB2, LONP1, TAOK2, C8B, HPX, TMEM63B, FGA, ITIH4, CFHR4, MAT1A,
DLST, SDS, COL18A1, NFE2L1, KNG1, AFM, AKR1C4, C4BPA, ITIH1, ORM1, MYOM1, APOC2, APOC1, ARHGEF11, F12, CFH, CYP4A11, CFHR5, PXDC1, ATP2A2, DPYS, INTS1, INF2, NDST1, NAGLU
